GO term: nuclear pore inner ring
Species: Schizosaccharomyces pombe
Database: Gene Ontology annotations
Description: A subcomplex of the nuclear pore complex (NPC) that forms the inner rings of the core scaffold, a lattice-like structure that gives the NPC its shape and strength. In S. cerevisiae, the two inner rings are each composed of Nup192p, Nup188p, Nup170p and Nup157p. In vertebrates, the two inner rings are each composed of Nup205, Nup188 and Nup155. Components are arranged in 8-fold symmetrical 'spokes' around the central transport channel. A single 'spoke', can be isolated and is sometimes referred to as the Nup170 complex.
Identifier: GO:0044611
Synonyms: Nup170 complex
Parent terms: is a nuclear protein-containing complex; part of nuclear pore
Aspect: cellular component
Evidence codes: IBA biological aspect of ancestor

Genes annotated directly (3):
- nup155 (nucleoporin, WD repeat Nup155): part of, IBA
- nup184 (nucleoporin Nup184): part of, IBA
- nup186 (nucleoporin Nup186): part of, IBA
